# NCI-H2373

Organism: Homo sapiens
Source: Harmonizome dataset Klijn et al., Nat. Biotechnol., 2015 Cell Line Gene Mutation Profiles
Set type: cell line
Association: gene-cell line associations by mutation of gene in cell line
Measurement: single nucleotide polymorphism by microarray

cell line derived from lung (Klijn et al., Nat. Biotechnol., 2015)

Genes (67):
- ABCA2 (ATP binding cassette subfamily A member 2)
- AGL (amylo-alpha-1,6-glucosidase and 4-alpha-glucanotransferase)
- ANKRD52 (ankyrin repeat domain 52)
- APC (APC regulator of Wnt signaling pathway)
- APPL1 (adaptor protein, phosphotyrosine interacting with PH domain and leucine zipper 1)
- ARB2A (ARB2 cotranscriptional regulator A)
- ARMCX2 (armadillo repeat containing X-linked 2)
- ATP11A (ATPase phospholipid transporting 11A)
- ATP2B4 (ATPase plasma membrane Ca2+ transporting 4)
- BAX (BCL2 associated X, apoptosis regulator)
- BRPF3 (bromodomain and PHD finger containing 3)
- C2CD4D (C2 calcium dependent domain containing 4D)
- CARS2 (cysteinyl-tRNA synthetase 2, mitochondrial)
- CCDC80 (coiled-coil domain containing 80)
- CEP164 (centrosomal protein 164)
- CES2 (carboxylesterase 2)
- CNOT12 (CCR4-NOT transcription complex subunit 12)
- COMMD1 (copper metabolism domain containing 1)
- COQ10A (coenzyme Q10A)
- CTSH (cathepsin H)
- DIP2C (DIP2 acetate--CoA ligase C (putative))
- DNA2 (DNA replication helicase/nuclease 2)
- DNMBP (dynamin binding protein)
- ECM1 (extracellular matrix protein 1)
- FARP2 (FERM, ARH/RhoGEF and pleckstrin domain protein 2)
- FOXO3 (forkhead box O3)
- GABPA (GA binding protein transcription factor subunit alpha)
- GALNT18 (polypeptide N-acetylgalactosaminyltransferase 18)
- HDAC2 (histone deacetylase 2)
- HPS5 (HPS5 biogenesis of lysosomal organelles complex 2 subunit 2)
- HSPG2 (heparan sulfate proteoglycan 2)
- IMMT (inner membrane mitochondrial protein)
- INTS8 (integrator complex subunit 8)
- LZTR1 (leucine zipper like post translational regulator 1)
- MAMDC4 (MAM domain containing 4)
- MON2 (MON2 regulator of endosome-to-Golgi trafficking)
- NCAPD3 (non-SMC condensin II complex subunit D3)
- NPHP4 (nephrocystin 4)
- NUAK2 (NUAK family kinase 2)
- OFD1 (OFD1 centriole and centriolar satellite protein)
- ORC2 (origin recognition complex subunit 2)
- OSER1 (oxidative stress responsive serine rich 1)
- OXSM (3-oxoacyl-ACP synthase, mitochondrial)
- PATJ (PATJ crumbs cell polarity complex component)
- PDIA3 (protein disulfide isomerase family A member 3)
- POLR3A (RNA polymerase III subunit A)
- PPP1R12A (protein phosphatase 1 regulatory subunit 12A)
- PYGB (glycogen phosphorylase B)
- RAB3B (RAB3B, member RAS oncogene family)
- RAPGEF2 (Rap guanine nucleotide exchange factor 2)
- RECQL4 (RecQ like helicase 4)
- RPUSD1 (RNA pseudouridine synthase domain containing 1)
- SACK1H (scaffolding CK1 anchoring protein H)
- SELPLG (selectin P ligand)
- SH3TC1 (SH3 domain and tetratricopeptide repeats 1)
- SLC12A8 (solute carrier family 12 member 8)
- SLC30A6 (solute carrier family 30 member 6)
- SLF1 (SMC5/6 complex localization factor 1)
- SNED1 (sushi, nidogen and EGF like domains 1)
- SPEG (striated muscle enriched protein kinase)
- TOP3B (DNA topoisomerase III beta)
- USO1 (USO1 vesicle transport factor)
- XDH (xanthine dehydrogenase)
- ZNF181 (zinc finger protein 181)
- ZNF585A (zinc finger protein 585A)
- ZNF639 (zinc finger protein 639)
- ZNF646 (zinc finger protein 646)
